Dfd (Deformed)
Drosophila melanogaster, TFLink, small- and large-scale evidence

Targets (249):
Sarm, CG31710, CG5823, CG13559, CG14657, ATPsynbeta, Prosalpha6, pes, CG9921, CG9577, chb, eater, LanB1, koko-RF, lola, ITP, CG17883, CG6870, Dfd, pho, spidey, CG32158-RE, Sc2-RA, Cadps, Tdrd3,
Ir25a, Papss, CG9775, Syn1, vvl, CG34359-RC, CG10877, CG33914, Dnaaf5, CG13287-RA, CG11360, CG10543, CG13287, CG14492, Actbeta, CG6928, AsnS, Cpr11B, CG3699, AOX3, PMCA, Hcf, Gpi1-RA, CG33714-RA, Tsp42Ej,
Unc-76, pan, Sytalpha, ci, mars, RanBPM, Chd64, pAbp, SsRbeta, CG46312, CG12535, Ubi-p63E, TpnC47D, MtnA, EndoGI, Tim17b, Spf45, lds, itpl1, kst, mtgo, Dgp-1, CG13250, CG31886, GCS2alpha,
CG5707, Picot, CG32521-RA, CG17337-RA, Cerk, CG40451-RA, Pvf2, Gs2, swa, Bsg, Cyp4c3, chif, RabGGTa, anox, Socs36E, eEF1delta, CG34133, mav, CG15390, CG42709, capu, REG, Ugt49C1, Dsp1, papi,
CG17681-RA, NAT1, dro6-RA, jtb, Asator, Plp, Cyp12a5, CG9541, corn, Vti1b, dpr14, w, Ald1, SAK, shps, Mdh1, CG14406, hdly, Dmel\CG30456, CG17570, Eip63E, Phf7, CG8500, CG10249-RJ, Ance,
nej, CG31705, P5cr-2, CG11893, Nagk, CG46385, CG10512-RA, CG10543-RC, PlexB, Pgm1, CG14491, Cyp6w1, shi, regucalcin, Aduk, gro, CG12054, Pms2, pasi2, ova, Dyrk2, Vha68-2, ClC-a, Btk, regucalcin-RD,
cnc, CG32264-RF, Papss-RD, exd, Targ2, Nadsyn, MED31, Kank, alt, CaMKII, MED26, CkIIbeta, bmm, CG32264-RB, Cndp2, eIF5, CG32264-RE, Cnot4, lab, CG46491, Crk, FucTC, CG6142, CG7149, SLIRP1,
CG17681, milt, RpS3A, CG32365, CG9525, CG33144, CG9331, Fancm, Xrp1, CG8155, CG10445, Ldh, AnxB10, PRL-1, U2af50, RalGPS, itpl2, Cyp6a2, CG10512, CG3609, GstO3, IP3K2, Act42A, CG5756, CG11076,
CG17667-RB, Arl4, CG4733, mthl10, wg, drk, rdx, tai-RA, Cyt-c-p, PIG-Q, CG12547, Dyrk3, sna, sev, CG10517, CG42389-RG, Zip102B, Had2, slx1, jing, LanB2, CG41099, Cdk12, CG42514, CG17574,
klar, Ac78C-RA, gi21430910, Mnr, CG33056-RE, tai, fz2, CG5973, ey, Sc2, Zip99C, CG13559-RA, CG14406-RA, Ulp1, Ac78C, Pdk1, CG11857, Npc1a, CG10551, Drsl6, Nf1, myo, CG32264, sinah
